Structure: ABprpaaapp
Species: Caenorhabditis elegans
Database: WormBase anatomy annotations
Description: embryonic cell
Identifier: WBbt:0005868
Parent terms: is a embryonic cell

Genes expressed here (5):
- elt-6 (Transcription factor elt-6): WBPaper00004833
- ten-1 (EGF-like domain-containing protein;Teneurin-1;Tox-GHH domain-containing protein): WBPaper00025239
- nhr-2 (Nuclear hormone receptor family member nhr-2): uncertain, WBPaper00002779
- hcp-3 (Histone H3-like centromeric protein hcp-3): uncertain, WBPaper00005281
- egl-18 (Putative transcription factor egl-18): WBPaper00004833 | enriched, WBPaper00061340

Genes expressed here: WBPaper00040986 (4):
- cdc-5L (Cell division cycle 5-like protein)
- F21D5.9 (C2H2-type domain-containing protein)
- myrf-2 (Myelin regulatory factor homolog 2, N-terminal)
- R144.3 (C2H2-type domain-containing protein)

Genes expressed here: enriched, WBPaper00061340 (299):
agr-1, AH9.3, air-1, air-2, apr-1, ari-1.4, asp-4, ast-1, bath-38, bmk-1, brd-1, bud-13, C03A7.2, C04A11.2, C05C12.1, C06E7.4, C08F1.10, C09G4.4, C09G5.7, C10A4.3, C13F10.5, C13F10.6, C17C3.5, C17G1.5, C27A7.5,
C40A11.4, C42D4.18, C43D7.8, C48D1.1, C50B6.3, C50F2.2, C50F4.6, cank-26, capg-2, cav-1, cca-1, cdh-12, cdk-1, cdl-1, cdt-1, cec-5, ced-4, ceh-21, ceh-32, ces-2, cest-34, citk-1, citk-2, cks-1, clc-9,
coh-4, cpf-1, crb-1, crim-1, ctf-18, ctf-8, cutl-29, cyb-1, cyb-3, D2023.6, daf-19, dex-1, div-1, dlc-3, dlc-4, dnsn-1, dog-1, dscc-1, dsh-2, dyf-7, E01G4.5, E01G6.2, E02C12.11, ect-2, efl-1,
efl-3, egl-1, egl-43, elof-1, enee-1, erh-2, F01D4.5, F19B10.13, F21D9.11, F22E5.20, F26A1.1, F26F4.8, F33H2.3, F37A4.2, F44E5.4, F44E5.5, F45E4.6, F46H5.3, F47B10.9, F53H1.4, F54E12.2, F54E7.9, F55C9.15, F58A4.6, F58D2.2,
F58D2.4, F58D2.5, fan-1, far-7, fbxa-23, fbxb-10, fbxb-100, fbxb-111, fbxb-18, fbxb-37, fbxb-41, fbxb-42, fbxb-43, fbxb-44, fbxb-45, fbxb-70, fbxb-76, fbxb-93, fbxc-19, fbxc-44, fbxl-2, frm-2, frm-4, fzy-1, gcna-1,
gex-2, gip-2, gmn-1, gnrr-6, gpr-2, gsp-4, gtl-1, hcp-2, hil-2, hil-3, his-24, his-60, hlh-3, hmg-1.1, hmg-6, hrpa-1, hsp-16.2, hsp-16.41, hsp-70, htz-1, icp-1, igcm-4, inft-2, ins-11, ins-2,
ins-3, isw-1, JC8.4, K01A2.10, K04F10.2, K06A5.2, K08F4.3, K10D6.4, kbp-2, kin-10, kle-2, klp-19, knl-2, knl-3, lelo-3, let-504, lin-17, lipl-7, lnp-1, lsm-5, M01F1.4, M03B6.4, mcm-4, mcm-7, mdf-2,
mdss-1, mdt-18, mdt-30, mec-12, mec-15, mes-4, mig-13, mig-21, mis-12, mix-1, mom-4, mom-5, mrp-6, mrps-14, nep-10, nop-1, npp-16, orc-1, orc-3, pafo-1, pcaf-1, pcn-1, pen-2, pif-1, plk-1,
pold-2, polk-1, pptr-2, pri-1, pri-2, rabr-1, rae-1, ran-1, rba-1, rcor-1, rege-1, rfc-3, rmh-2, rpn-11, rsa-2, sap-49, sas-5, sas-7, sdz-10, sdz-4, sdz-9, set-1, sgo-1, shc-2, skpt-1,
skr-16, skr-19, sma-4, smc-4, smrn-1, smu-1, smu-2, snpc-1.1, snu-66, soem-1, spd-2, spdl-1, spe-57, spig-12, srh-201, srh-271, sri-57, sss-1, str-81, sup-35, swd-2.2, sws-1, swsn-2.2, swsn-9, sym-4,
sysm-1, T05B4.13, T05H4.11, T10E9.2, T16A1.10, T16A1.2, taf-6.1, tbb-4, tim-1, tofu-6, top-2, tpxl-1, ttc-5, tyr-1, ugt-50, unc-129, unc-75, unc-83, unc-84, vab-3, wapl-1, Y17D7C.6, Y23H5A.2, Y27F2A.8, Y37E11AL.3,
Y37E11AM.2, Y37E3.30, Y39G10AR.9, Y39G8B.2, Y41D4A.3, Y45G5AM.7, Y47D3A.1, Y47G6A.31, Y50E8A.5, Y54E2A.10, Y57G11C.46, Y57G11C.51, Y69A2AR.28, Y75B8A.18, Y94H6A.3, ZC21.10, zhit-1, ZK1248.19, ZK484.6, ZK792.4, ZK930.6, ZK973.11, ztf-11, zyg-1
